Gene list: Tau Proteins
Species: Homo sapiens
Database: Enrichr library PhenGenI Association 2021
Set type: genes mapped to variants associated with a trait
Resource: https://www.ncbi.nlm.nih.gov/gap/phegeni

Genes (97):
- AGMO (alkylglycerol monooxygenase)
- AKT2 (AKT serine/threonine kinase 2)
- APOE (apolipoprotein E)
- ARF4P5 (ARF GTPase 4 pseudogene 5)
- BMP7 (bone morphogenetic protein 7)
- BRAF (B-Raf proto-oncogene, serine/threonine kinase)
- C1QL2 (complement C1q like 2)
- CCT4P1 (chaperonin containing TCP1 subunit 4 pseudogene 1)
- CDH11 (cadherin 11)
- CDH4 (cadherin 4)
- CLIC4P1 (CLIC4 pseudogene 1)
- CNTNAP4 (contactin associated protein family member 4)
- COL22A1 (collagen type XXII alpha 1 chain)
- CRIPT (CXXC repeat containing interactor of PDZ3 domain)
- DDX49 (DEAD-box helicase 49)
- DNAAF5 (dynein axonemal assembly factor 5)
- DTWD2 (DTW motif tRNA-uridine aminocarboxypropyltransferase 2)
- EEF1A1P37 (eukaryotic translation elongation factor 1 alpha 1 pseudogene 37)
- EEF1B2P2 (eukaryotic translation elongation factor 1 beta 2 pseudogene 2)
- EMC2 (ER membrane protein complex subunit 2)
- EPC2 (enhancer of polycomb 2)
- EXOC1 (exocyst complex component 1)
- FBXO15 (F-box protein 15)
- FXNP1 (frataxin pseudogene 1)
- GLIS3 (GLIS family zinc finger 3)
- GRID1-AS1 (GRID1 antisense RNA 1)
- GTF3AP5 (general transcription factor IIIA pseudogene 5)
- HORMAD2-AS1 (HORMAD2 and MTMR3 antisense RNA 1)
- IL2RA (interleukin 2 receptor subunit alpha)
- IL34 (interleukin 34)
- IRS1 (insulin receptor substrate 1)
- KCNK9 (potassium two pore domain channel subfamily K member 9)
- KRT18P54 (keratin 18 pseudogene 54)
- LINC01276 (long independently transcribed non-coding RNA 1276)
- LINC02888 (long independently transcribed non-coding RNA 2888)
- LOC101927630
- LOC101928782 (uncharacterized LOC101928782)
- LOC101929594 (uncharacterized LOC101929594)
- LOC253573
- LOC284241
- MAPK6P2 (mitogen-activated protein kinase 6 pseudogene 2)
- MAPT (microtubule associated protein tau)
- MARCO (macrophage receptor with collagenous structure)
- MIR548AV (microRNA 548av)
- MIR5702 (microRNA 5702)
- MIR6130 (microRNA 6130)
- MTBP (MDM2 binding protein)
- MTHFS (methenyltetrahydrofolate synthetase)
- MTMR3 (myotubularin related protein 3)
- NCR2 (natural cytotoxicity triggering receptor 2)
- NFATC1 (nuclear factor of activated T cells 1)
- NMU (neuromedin U)
- NR5A2 (nuclear receptor subfamily 5 group A member 2)
- NRG1 (neuregulin 1)
- NRXN3 (neurexin 3)
- OLFM4 (olfactomedin 4)
- OSTN (osteocrin)
- PABPC1P2 (poly(A) binding protein cytoplasmic 1 pseudogene 2)
- PCDH8 (protocadherin 8)
- PRKN (parkin RBR E3 ubiquitin protein ligase)
- PTCHD3 (patched domain containing 3 (gene/pseudogene))
- PTMAP6 (prothymosin alpha pseudogene 6)
- PTPRD (protein tyrosine phosphatase receptor type D)
- RNA5SP374 (RNA, 5S ribosomal pseudogene 374)
- RNA5SP87 (RNA, 5S ribosomal pseudogene 87)
- RPL21P55 (ribosomal protein L21 pseudogene 55)
- RPL23AP16 (ribosomal protein L23a pseudogene 16)
- RPL26P14 (ribosomal protein L26 pseudogene 14)
- RPS12P25 (ribosomal protein S12 pseudogene 25)
- RPS15AP34 (ribosomal protein S15a pseudogene 34)
- RPS16P4 (ribosomal protein S16 pseudogene 4)
- RPS3AP5 (RPS3A pseudogene 5)
- RPSAP48 (ribosomal protein SA pseudogene 48)
- SERPINE2 (serpin family E member 2)
- SLC5A4 (solute carrier family 5 member 4)
- SNAR-I (small NF90 (ILF3) associated RNA I)
- SOCS5 (suppressor of cytokine signaling 5)
- SRRM4 (serine/arginine repetitive matrix 4)
- ST13P20 (ST13, Hsp70 interacting protein pseudogene 20)
- SUMO2P2 (SUMO2 pseudogene 2)
- SUN1 (Sad1 and UNC84 domain containing 1)
- TAF9P3 (TATA-box binding protein associated factor 9 pseudogene 3)
- TARS2P1 (TARS2 pseudogene 1)
- TDRD15 (tudor domain containing 15)
- TMEM74 (transmembrane protein 74)
- TOMM40 (translocase of outer mitochondrial membrane 40)
- TRIAP1P1 (TP53 regulated inhibitor of apoptosis 1 pseudogene 1)
- TTC28 (tetratricopeptide repeat domain 28)
- TUBA8 (tubulin alpha 8)
- UBBP3 (ubiquitin B pseudogene 3)
- UBE2FP1 (UBE2F pseudogene 1)
- UNC5C (unc-5 netrin receptor C)
- UPP2 (uridine phosphorylase 2)
- WDR11-DT (WDR11 divergent transcript)
- ZDHHC22 (zDHHC palmitoyltransferase 22)
- ZNF536 (zinc finger protein 536)
- ZNF556 (zinc finger protein 556)
